microRNA set: tRNA dimethylallyltransferase activity (GO:0052381)
Species: Mus musculus
Database: miEAA, GO Annotations indirect mature

microRNAs (1):
mmu-miR-15a-5p
